Organism: Homo sapiens
Source: Harmonizome dataset Roadmap Epigenomics Histone Modification Site Profiles
Set type: histone modification site profile
Association: gene-histone modification site profile associations by modification of histone near gene in cell or tissue
Measurement: histone DNA-binding by ChIP-seq

Genes (2999):
CDON GLIPR1L1 ZNF629 AMDHD1 EPHA2 CD160 PACSIN3 KAT14 PIGB FAM111B GFPT2 CETN3 CDC25A SCN1B ZSCAN21 PALD1 WNT3A VLDLR CALR3 IGF2BP1 DYNLT2 ANTXR2 ALKBH8 SPC24 SPDYA
MIR760 MRE11 NKX3-1 OIP5 GPR174 TMEM9 ZNF396 TEN1 C11orf65 CPPED1 H2AC8 ZNF721 RSPH1 NMRAL2P DSCC1 DNM1 LINC00309 STOM CCDC71 GAMT SERF2 ACOT2 KIF15 LIMA1 ZNF446
GSPT1 TSPAN15 MIR615 IQCK ADAM15 MIR375 RHOT2 SMIM13 ZNF620 BTN1A1 KLRF1 RRM1 DNAJC30 SPATA6 APOBEC4 LINC00652 MSRB1 TNFRSF6B JCAD DOLK UBE2T PRELID2 KCNH4 LOC643387 DNAL4
MRPS12 KANK3 BCKDK COA4 GSTT1 LGR5 ABLIM2 PKMYT1 SIL1 LRGUK ZNF283 FAIM IDH3B NOS1AP NEK5 DPY30 SPA17 ENTPD5 MIR3679 APBA2 FLJ44511 MIR4710 JAZF1-AS1 LINC01963 PLS1
NPHP1 TMEM14C SPNS3 PSMG1 AARSD1 PRSS22 EIF4E2 AARS2 CCDC122 TBX1 ZNF816-ZNF321P HSPA12A FAM151B ZC3H14 MRTO4 RGS2 ZNF790 DYSF ATF6B KRABD4 ZNF600 IFT25 RINL DLG2 GDAP1
MEST PRLHR SVIP RCOR2 CRELD1 DEPTOR RNLS SLC35F5 ZNF341 CDC42BPA ACADS TGFA DYNC1LI1 ZNF222 BABAM1 PPP2R3A CATSPERE PAFAH1B3 AP3B2 INO80B GJC3 PSKH1 ODC1 LRFN5 MIR4738
SMIM26 PTPN18 RRP7BP STARD10 HSD17B12 MIR103A2 SLC35E4 LOC728323 TLE6 LINC00475 ZNF544 TASP1 TBCE SNORD93 RPL39L RIMS3 ZNF532 FHOD1 FBXL18 HENMT1 MAN2C1 DNTTIP1 ZC3HC1 CYS1 KRT18
MSS51 ELL3 EXO5 EIF4E GPR161 ZNF746 TTC21A POU6F1 ZNF677 PODN IL5RA NME9 FBXO4 SPATA7 PTCD3 SYMPK IL6 SNTG2 NAT14 OSGIN1 LARS2 IFT70A ZNF772 SNX32 PEPD
PTOV1 ZNF333 CHFR TMEM59L KCTD11 UBLCP1 SLC29A3 IFI27L2 FLNA CCDC83 HMBS DNM3 CFAP58 LOC100506688 SPMIP4 FAM50A ZNF436-AS1 ZNF569 CABYR CFAP92 WDR3 POLL SLC19A1 UACA LSM11
CIDECP1 SNORA33 MMP28 ADGRG6 PPFIA2 PDHB EIF2B1 ADI1 PROCA1 BAD DDX51 EXOC3-AS1 MIR3165 FGFBP2 NXN PEX26 PRKAR2B UQCR10 LZTR1 POLR2H CCNI2 MPP3 PIK3AP1 ERAL1 BLMH
CINP NECTIN1 CPT1C ARL5C UBE2J1 PPAT MYOM2 DCBLD2 TRIM36 TYSND1 METAP1D EDN1 DCTN6 NUP93 SLC26A4 LRRC23 ARRDC3 CDKL4 CYB561 TMEM255B PAM MECOM PLBD2 LOC730101 HR
ZFYVE19 SNORD36A EPHX4 PRKCSH LYRM9 CHST14 CARD10 RFC3 SMC2 GLT8D1 TRPM2 CORO2B LYRM1 RSPH4A AMOTL2 CEP135 NIF3L1 ARHGAP19 H2AC17 HIBADH RITA1 ALDH1L2 KLF4 EIF1AD TRAPPC4
TEPSIN RIN1 RNF25 ABCA3 RAVER2 FMN1 FIGNL1 VMA22 BBOF1 SNX15 MIR181A2HG NQO1 XYLT2 ZFYVE21 MRPS15 BICDL1 ZNF225 CIZ1 ALKBH7 HSD17B14 MLF1 ATG16L2 CYP2S1 C1R B4GALNT1
PHLDB3 POMC MIR3656 TYRO3 C1orf53 SLC25A27 FTSJ1 RPS11 FAM43A TECPR2 WWOX ERCC6 INTS4 MIR3936HG LHFPL1 H4C11 C3orf52 GALNS PTPRF MGAT3 NSUN5 SNORD82 SNAPC1 LMO1 CDIN1
FAM161A MCIDAS GTF2F2 LYPD5 RIOK2 COPS7B APOO CD53 MRPL3 TATDN3 CACNA1G BASP1 RPF2 LRRC20 LOC100506178 SIRAL1 ST6GALNAC2 ZNF331 COMMD2 ALKBH6 ZNF778 FBXO10 ZSCAN23 BCAT2 KLHL27
SPCS1 TBL1X NOVA2 HCK C11ORF48 TMEM132E SNHG20 ARHGEF16 SNX24 PPDPF SLC9D1 SLC29A2 ZNF503-AS1 KCNMB4 TP53I13 PRAF2 SOAT2 DHRS11 AMPD2 KIAA0513 SCN5A URB1 RTN4IP1 SEZ6L2 PRELID3A
RIPK1 CCNF MORN2 RAP1GAP2 MIB2 COPS7A SLC31A2 TBC1D2 GSTM4 CDCA7 FBXO3 ECI2 HLF SNORD15B PLEKHM3 LGMN CHCHD4 ZNF345 SNORD96A GET1 FGF8 COMMD1 FAM81A ZNF256 CNRIP1
RARS1 P2RX1 ARFIP2 ELAPOR2 EIF4A1 FKBP3 ZFTA SIX3 ERCC8 MRM3 HERC5 NOD2 FLAD1 VPS11 PPP3CB ZNF204P ADRA2A JAM2 AQP11 NDUFA3 ODAD4 SNORA17B GPATCH8 SNORD42A XAF1
MIR320A GJD3 IFT56 PEX12 DEMA1 XKR8 RNASEK SCARF2 NNAT KIF3B FZD6 NIT2 MPI SIRT5 SNTA1 NDUFA2 GPATCH3 PPM1L GNB4 MGST2 DPY19L3 HSDL2 C16orf95 MSI1 LOC440461
ZDHHC15 LGALS17A BST2 EFCAB13 ANKRD49 ALDOC SGCE CAMSAP1 XDH ACO2 ZNF219 ID2 RAB3C UTP11 UPF3A ERLIN1 CFAP206 SPATA20 SUGP1 STRIP2 BBS5 TMED1 GALNT3 ANTKMT FMO5
ZNF624 ANKS3 ABT1 LOC554223 ENTREP3 LGALS9C METTL3 PPP1R1A LIMK1 CYB5A SCAND1 ZNF785 CDK10 SPATA32 QDPR TTC38 ACBD4 SMAD6 LRRC36 UTP3 COL14A1 UPF2 SORD ZFP64 MTA2
PTPMT1 SYCE2 UNK DCAF4 FAM167A ZNF165 SNORA4 MRPS9 RAD18 REXO1 TP53BP1 PLCXD1 SPAG7 PGLYRP2 OR10P1 BEND6 IL10RB BBS4 F11R ZNF221 ZNF235 TXLNB EMBP1 CPSF4 BCL7B
INTS14 SP9 FUBP3 SRXN1 IFRD1 ZNF442 BSG SLC25A15 HIKESHI COG3 ZFP69B SPINT2 ASL MAN2B2 SLC26A2 CCDC163 GLB1 TOP1MT PICK1 FZD2 TLCD3A PEBP1 DTNBP1 ALG14 AFDN
HIGD2A ZNF429 RPUSD4 KCND1 HMG20B RTTN USP2 DPCD OGFRL1 WFDC3 SLC35B4 NXT1 DXO CYP26B1 TOR4A IGHMBP2 GLMP ANKRD50 IFT172 SCD5 ZNF606 RCN1 SNAP23 PUS7 ZNF788P
LEPR SLC30A3 AP5Z1 KCNK7 ANKRD40 PLLP APOBEC3C SCAF1 ZNF234 VAMP5 BUD23 ICAM1 SELENOS CPTP GMPR PGAP3 PROSER3 ALMS1 AFF3 HS1BP3 ZNF432 SESN2 TIGD7 CLIP2 CFAP263
CYB5D1 DPH2 GOLGA1 GEMIN8 CD6 ACACA MPV17 CERS2 VGLL4 ITGAX PRSS12 TNFAIP1 B4GALNT3 HSD11B1L KGD4 POU2F2 C2orf15 MCRS1 LRP6 TOMM5 DOCK8 DUSP4 SGK1 SCAND3 CLN6
WARS1 AK7 NFKBIB SYDE1 H2BC17 LCA5 HNRNPUL1 RPA3 SAR1B GHDC LRR1 KNL1 LOC286059 CCDC171 RCN3 GEMIN6 CCDC93 ATP5ME COQ8B PIGU DNAAF3 MIR1284 ZNF568 KCNJ5-AS1 SCPEP1
SPRED1 ABCE1 ZNF471 SPC25 APBB2 HMCN1 OSBP2 POLA2 ZBTB39 SLC35G2 SNORD29 CREB3L1 HOXB13 TMTC2 ZNF189 SERGEF GTF2H3 GORASP1 GMPPA LAMA3 PIH1D1 HEY2 MNX1 NOC4L TPM2
MTREX MIR378D2 ERCC4 OCA2 TMEM8B FBXL8 NUP188 PLEKHG3 CD79B EPB41L4B PLCB1 FOSL1 CCDC184 CYB5B SIRAL2 ARL3 GPAM STAU2 PPFIA3 LPCAT4 EFHC1 UVSSA BIN1 MRPS27 LARS1
CTNNBIP1 WBP1L NDUFB11 ST6GALNAC3 CSRP1 ABCB8 CCAR1 FUT4 LYSMD1 EPHB4 C22orf15 MAN1A2 ZNF546 TMTC4 CEP104 PTCH1 HOPX KIF26B CTSS OST4 PAWR AOAH GPN3 NR4A3 CYSRT1
DNAH6 MFAP3L UNC93B1 C11orf21 MT1E PLEKHH3 SERTAD1 EDC3 POC1A DDX23 SDR42E1 LOC100270746 ZNF615 SPRY4 ABHD17C MIR3677 ZC3H4 C12orf75 RHPN1-AS1 MAP3K13 UBXN10 URB1-DT SEMA7A PCDH17 WFS1
ARMC9 NFIX TTPAL TTLL11 NDUFA11 FAM216A CALCOCO1 ENPP2 MTX3 TOR2A FAM222A LOC100379224 POLR3F INO80B-WBP1 SLC4A8 PRTFDC1 ZNF518B SLC25A6 TMEM216 RPS6KA2 CCDC43 THAP7 ZNF75A PFDN1 UTS2B
OSBPL6 MTMR1 SNORA81 PITPNM1 PSEN1 TMEM267 CPQ MIR103B2 GPR63 DPY19L1 LOC284798 TRAPPC12 ITGB3BP MPND ZNF287 ANKRD36BP1 KLHL32 QNG1 SLC9A9 ST7-AS1 PPP1R3C PAIP2B NPPC CDKL2 HCG25
AHSA1 UQCC3 SLC66A1 RPUSD3 LRRC42 GPR155 MED11 MVB12A PTPN9 SLC25A13 CHRAC1 ENC1 MRGPRX2 THAP7-AS1 PKN3 LOC100506713 KPNA2 GATD3 ACCS LOC728743 ZFAT ATF5 KRT10-AS1 NF1 PARS2
PPP1R37 PIGF AGAP11 PBK MAGI3 CEACAM1 EBPL GEMIN4 TWNK GFM1 SPHK1 CLBA1 STAG3L4 VCF1 IL19 SNORD100 PGLS THG1L DAB2 AAMP GPER1 LOC100499489 GRWD1 SCNN1G TXNRD3
RASSF5 OAZ3 LMF2 MIR4799 UROD RFC5 SNAPC2 SPDL1 STX3 ATP6V0B OVOL1 POLR1G ZNF696 HDGF CIMIP6 C18orf32 NOSIP NBR2 HROB WDR25 LRRK1 DAPK2 LHPP DFFB CDC42EP2
PITPNB DCAF17 MRPL2 CCDC136 MAK16 DNAH10 NCOA7 EVI5L MIF4GD BTBD1 TROAP TAF12 TNFSF13B PDAP1 AKR7A2 SMAGP ZNF43 CD200 SNORD37 ANKRD35 SCRN2 THOC5 TMPPE SLC9B1 C5orf34
ARMC1 CCDC138 ENO4 RNF167 MXI1 TMT1A FCHSD1 H3C11 MCM5 PANK4 TMEM205 CELF6 DUSP1 MADD GSPT2 VPS13B ACAD11 HCG11 METTL8 CHAF1B TIGD3 BANF1 ZNF576 UBE2D4 WWP2
KMT5C CD81 SNORA44 AHI1 TMEM106A IFI30 GIPC2 ENTPD7 RNU6ATAC LOC100630918 CHCHD10 PGM3 MMACHC NHEJ1 VMAC ZBTB40 GAPDHS TNFSF10 LMNTD2 GINS2 SLC75A1 ANO10 SLC26A6 MAPRE3 RPS28
CYB5R1 FAM124B ETS2 ERI2 RAB3B H4C3 GASK1A OXT NUDT15 HIF1A H3C3 HTR2B SNAPC5 EHD3 SEMA4B RPAP1 TLR5 B4GALT6 RBFA MMUT ZNF580 EFNA4 ZNF687 GSN DPP7
DACT3 VMA12 DYRK3 XRCC2 PIP5K1B IL17C ELMOD1 WNT7A EXOC7 SELENOV SUPT7L AGBL5 MYL6B CCNB1 B3GNT4 CHAC1 SLC26A5 IL17D SLC25A19 EFNA1 VPS37C LINC00336 GLB1L2 ZNF619 PMS2P4
CHMP6 SPAG16 FTH1 SART3 ZNF786 KDM6B FLT3 CCDC112 HPDL SNCB MOCS1 GBX1 AOPEP BRSK2 CCNB2 SLC25A46 ZNF573 AOX1 MCM8 SGPL1 ZFYVE1 SAP30L BICDL3P ZNF497 KCTD19
RIIAD1 SLC8A3 CDK20 QARS TIMM21 ADAMTS1 TAX1BP1 ZNF35 TMEM101 MCAT DMRTA2 SNORA6 OLA1 LGALS1 DNAJC6 FDPS ENTPD3-AS1 ZNF527 LOC440028 SGSH PIMREG SNAI2 ARHGAP19-SLIT1 EVX1 PGBD2
C1orf74 EXOSC5 VDAC2 LOC389765 THADA TICAM2 CENPF ACTR3C ITGA3 MGAT5B FRMD6-AS1 NID2 HSD52 DGKZ DELE1 SANBR PLEKHH2 RNPEP TAF13 TRPC3 CD101 CA13 TSPAN3 SMARCAL1 HIP1
TTLL1 KRTAP16-1 TPST1 RAET1K WDR54 GPC2 SGTA DMAP1 NOP53 CCNDBP1 SEC14L5 REEP2 MIR16-2 CPAP PHF8 RRN3P2 SPRY2 PHOSPHO1 CREG1 PIGL BRME1 MRPL21 EIF1B SEPTIN7P2 PRORSD1P
STK36 NICOL1 MIR17 BRMS1 OXA1L PIGY PRKAB2 CKS1B UBAC1 RPS6KA4 MYCBP BAZ2B PCDH1 ATE1 SINHCAF AURKB DNAAF9 FANCG CBY1 TFEB HOTAIRM1 BLOC1S5 CHGB POLR2I DRG2
TFRC INPP5F SPRYD3 STAG3 FRS3 SLC9B2 ITIH5 ALOX15P1 NEU1 DBX1 USP35 EBF2 SNORD21 ZFAND2B NTAN1 WNT9A GINS4 GGCX COPG2 PDSS1 ZBTB14 VAT1 STAMBP PRPF4 HSD17B4
ELAPOR1 NUDT13 EVA1B SCAI DRC5 PLA2G12A CNTNAP2 PRDM14 LRRK2 LRWD1 SMIM20 MELK CNN2 TTLL6 ENPP1 SRM RTL3 DLX1 MCC NUDT7 TOPBP1 EFCAB12 EID2 LOC284632 RNF182
INTS11 RASD1 EIF2B4 SCAMP5 CALCB MFSD2A MIR3684 OAF KCNN3 ZDBF2 MED12L TEKT1 WDR86 SAMHD1 COL1A2 NOP56 F2RL1 ZNF302 C11orf91 TLCD3B HAUS4 WDR37 LOC339803 PRDM12 IRAK1
C15orf40 BRIP1 SMG5 CYP26C1 LINC00265 SEMA6A TMEM266 FLVCR2 UQCC1 JUP TMEM140 SNORA17A CPLANE2 JMJD8 MPP2 NECTIN2 GPKOW ZNF483 SIPA1L3 COPZ1 GBE1 PM20D1 SNORA69 EFNA3 POLR2F
RPP40 MPST SARS2 ALDH1B1 ZCCHC4 NEUROG2 VMA21 LGALS8-AS1 PARP10 FAM177A1 LMNB2 ST8SIA6 ELFN2 PFKFB4 SSH2 MINDY4 TOE1 ZNF878 ENTR1 SLC27A1 ABCC4 CCDC24 POU2AF1 IGSF8 AIFM2
SDHA MAK RNASEK-C17orf49 RAN C16orf46 IFT88 ZNF223 ESS2 YIPF3 BLTP3A NAIF1 AP3M1 ZNF85 DNAL1 MISO1 YWHAH PQBP1 ALKAL2 TUBB4A PAH PABPN1 C10orf55 TOMM20L SHCBP1 NT5M
EMC6 CAPN5 SWAP70 PDGFRL RASL11B SLBP TUBA1A NPL ZFP62 MT1DP TLR6 ZNF701 PPIL6 UTP20 NOL3 DDN NUDT18 MIR1248 SLC25A33 ARL2BP CBR3 C20orf96 CLK2 DNAAF4-CCPG1 TSACC
SRGAP3 KIAA1549 HMOX1 GLRX CCDC62 DDX60L PEG10 EFHC2 TNFRSF4 SEC14L1 SPATA6L MIR1292 HAS2 SFXN2 TRIAP1 CCKBR PDP1 SAMD12-AS1 RXRA SLC35D4 SMIM5 BLM TM7SF2 CD300LD CTH
SNCA YTHDC1 CIMAP3 PPIL3 SLC16A7 HMGXB3 CC2D1A MEGF8 C3orf62 STAP1 MIR3136 LRFN3 MYH10 WDR18 SIDT2 EIF2D TLR3 ENGASE ZNF461 ATOH8 NCKAP5L SENP1 DPF3 TTLL13 TSPAN32
TSR3 RUFY4 KCTD12 MRPL4 TTC23L SNORD87 ZNF702P CNTFR SLC2A8 OCIAD1 PDGFB MRPL48 GPSM2 BEAN1 POLH MMRN1 SLC35A4 DCTN5 NOP16 ADAMTS10 QPCT TMEM230 HSCB ZNF823 LOC100131496
PCMT1 SUPT3H UQCC5 HRAS ADAMTS13 DYNLRB2 PLEKHG1 H4C16 ZNF488 SFT2D3 TMEM170B SPICE1 TMEM52 MIPEP LAMA5 CMC4 KAT5 EMC1 LIN28A ATP6V0A1 ERBB3 RAB11FIP4 MKNK2 IRGQ FDX2
DEFB129 TRMT112 AXDND1 BLTP1 ERGIC3 FBXW5 JTB CMTM3 SEC24A ZSCAN9 TBC1D19 ESRP2 HIGD2B CMTM2 ALDOA LACC1 CREG2 TBC1D8 TRPC1 NIPSNAP2 PTK2 RFC2 IRAK2 CEBPE RBFOX2
RPL27 MIR9-2 ETNPPL HDHD3 EIF4EBP2 SLC35D3 DNAI3 GRK3 AGO4 CD19 NSUN4 TUBG2 EBF1 MRPS23 NENF MRPS17 ITGA2 CEP126 SLC27A4 FAM135A PIGV CD46 RGMA SNX20 RWDD3
NUDT16L1 LOC100128239 GPC5 AFDN-DT CLLU1-AS1 NDUFS8 TCP1 RRP9 ACHE KIAA1143 GTSE1 ZNF578 SNORD139 GOLGA8A PSMC6 LOC100134368 VIPAS39 RPL9 CCT4 DHDH CCDC159 LOC283335 HNRNPF GFOD3P TSPAN7
DZANK1 VTRNA2-1 LRRC61 RAB40C DNA2 MAU2 DEPDC1 CDH24 CRYZ MIR18A KIF20A ZNF491 SORBS1 SMUG1 SMYD5 VPS45 ZNF747 KTI12 HDAC11 PIGA MTFR2 GAA PRC1 CNPY2 CXXC1
RBIS EPN3 DNAJB12 ISOC2 SAT2 ZCCHC18 MKX RXRG ZNF670-ZNF695 EPB41L2 C7orf57 CCDC181 ZNF557 CHD5 SNAP25 DNAAF11 ASAH2B NHLRC1 FMO4 TBC1D13 RFESD RETREG2 EGOT RRAGB C1QTNF1
SOWAHA MIR589 ASB13 SCIN DHRS4 ZNF343 TEX9 LINC02913 AAAS SOWAHD FRMD5 RAB3A TLCD1 CTDSPL MFGE8 OSTM1 GFUS ROR1 OLFML2A RACGAP1 OSM SOX30 TRAIP B9D1 TK1
SPATA2L MTUS1 MOSPD2 KBTBD4 CD320 ATP5F1D AGL HACE1 FN1 PCDH9 MIR4724 TMEM209 PPID SYT7 ESRP1 SNORD45B TRMT6 LIPT2 DNTTIP2 CPNE8 LOC643923 TEN1-CDK3 PEX11G WHAMM RFX8
VPS53 GOT1 MACROH2A1 IL12A ZNF81 SELENOH LETMD1 GBP6 HEBP1 MALAT1 CORO1C SLC25A29 AIG1 AP1G2 PTPRK DKC1 MRPS11 NEURL2 POLR1A HBM GABPA CENPO ZNRF1 ZNF451 ZFAND4
NCKIPSD AFG1L LEF1 ZNF655 SLC26A11 LOC642236 ITPKA RTL8A TBX21 MIR4471 CRABP2 DYNC2I2 CFAP69 SPAG5 LRRC25 UGDH GRN MIR550A1 RFNG LMBR1L DUS3L FANCD2 CHRNA5 FAM78B CCDC127
LOC339529 ENTHD1 IFT81 CDC20 PPFIBP2 RAMAC DDX11 ABAT GALR1 PPP1R42 KIF18B RABEP2 NUDT6 PODXL DRC2 MIA3 ZDHHC6 CERCAM ZNF510 ZNF260 ALS2CL HILPDA BMAL2 RUNDC1 LRRC28
HOXD9 TSPAN5 RNF32 SLC1A5 EFCAB6 PRKACB KIF20B ST20-AS1 SLC25A11 TMEM43 LOC100505478 MYO5B RBM10 PPM1J TSSC4 ZNF561 ABRAXAS1 LOC728024 ZNF574 NSMAF TOX2 AMOT EEF2K KIF1A GPR137
CEP295 ZNF846 CHEK1 RBM11 ROR2 FAM218A SNHG11 CMTM4 VTI1A FLNC DUSP19 SDHD H3C1 CIAO3 LOC100294362 RAB20 TST JOSD2 PDZD11 HMGCL PARVA TFPT MIR301A THBS2 ZNF584
ALKBH4 CENPQ STARD9 MMP25 MRPL46 TEC COXFA4L3 CFAP418 ADAMTSL5 SYNGR1 RRM2 CCL27 LZIC EGR2 MTCP1 MSH2 DUS2 CDKN2B ZNF8 LHX4 SLC33A2 FGF22 SLC22A20P ZNF382 FLJ30679
ABTB2 PSD3 ENHO CST7 ITPK1-AS1 PCTP SKAP2 MYO1D THAP3 STX2 ERP27 GPRC5A MAD2L2 SLC1A1 SEC14L2 SBF2 ARHGEF7 TBC1D16 LOC100268168 DPYSL5 MYO1G HTRA2 PDCD11 LINC00471 ROGDI
UBC NEIL2 PMS2 WDR19 LOC100507346 PROS1 ELOVL3 AURKA FGFBP3 PTRHD1 SP5 RIBC2 DTL HAVCR2 ESPN C2CD4C ACOT7 PPIH SPRTN MED1 MYH7B FRRS1 FGFR4 NDUFAF8 FOXJ3
FHIP2B ACADM FOXE1 ABHD11 SNORD59A FSD1L MIR196B MSL3B GSS TSC22D4 MRPL38 DLGAP5 SH3BGR TBL3 WBP2NL ATP6V0C FAM222B ZPBP PNPLA7 STK11IP KIF4A H4C8 SPTSSB HSPA2 AFG2A
GDAP2 EXOC3 TADA2A FOXRED2 LOC100132215 HOXB9 WDR76 ZNF614 MYSM1 SETMAR CXorf58 HOXA9 ZNF71 TRNAU1AP RTKN STYK1 METTL26 VPS18 MYO1E CABLES1 PHLDA1 TAF6L BIK GNAZ KCNH1
CYP4F22 WRAP53 LOC646999 ARSA ST3GAL3 GPR176 DDX12P FAM110C MAIP1 INAFM1 ZDHHC4 CIDEB TMEM94 NXNL2 NPR1 ZNF521 PPARA MCM10 PCSK4 GNG8 DBIL5P SPACA9 FABP5 SNORD97 CTSF
BTN2A3P BCL2L15 LOC148709 ZNF528 TTLL9 KDF1 ZNF470 TIMM17B CENPA LRRC70 TMEM143 APBA3 AP3M2 DBF4B PVRIG NCAPH2 BRCA1 COA3 PPIEL ATP2C1 NUSAP1 IFT70B SNX1 ZKSCAN4 MNDA
PHETA1 FCSK FDXR DDX1 CSTF1 GPR162 NDUFS3 HLA-L SAMD13 SLC7A6OS SLC22A4 GSTZ1 LDAF1 SNORA61 MAD2L1 FOXD2 QRSL1 NISCH ACYP2 RDM1 HOXA1 SMC1B SKA1 SHB ABCA17P
PODNL1 GTF2A1 RPSA2 BBS7 SPTSSA MPG PARP2 CARHSP1 TJP2 EFNB2 APBB3 MIR4734 NLRP3 MRPL9 RUNDC3B NRG2 ATAD3A DNAJC17 NSL1 ARFGEF2 TCP11L1 HYI SNORA72 ZNF837 CRYL1
MBD2 FRMPD1 CEP97 ADK URGCP CPXM1 DBT LIN54 GJB6 CEP89 SHISA2 MRPL27 CCDC150 TRAPPC1 SLC9A5 SLC4A11 C8orf33 MDC1 ANKRD29 CYP20A1 ZNF284 KCNG3 RNF32-DT ADAMTS6 CFAP210
CCNK DPEP2 GPR3 RCHY1 ZNF621 UBXN8 SHANK3 GTSE1-DT DCBLD1 DHCR24 ACRBP CAPN15 SLCO4A1 SCLY CORIN EPOP TLL2 FBXW9 EXOC8 DRC4 ARHGEF40 ATP1B2 MGMT GPR153 ZNF816
CCDC34 RNF39 FAM8A1 HS3ST1 CTSH POMT2 GJA4 NFKB2 MIR148A TRIR ATP5MK LOC652276 RPL26L1 C18ORF21 DNMT3B ZNF502 REEP6 RBM19 CPNE2 USP46 MPC1 HOXC8 PROM1 SPIRE1 ADGRA2
VASH1 UBE2C MLH1 CLMB RNF145 ANKRD19P RHEBL1 FER ABHD6 GSX2 CORO6 GLYATL1 ZNF354C MIR4707 IFT27 H2AC16 PEMT GSTM2 CLU DCTN2 LOC100288911 TTYH2 AHI1-DT USE1 SLC25A23
SENP2 ZNF480 SDF2L1 ZBTB8B GLO1 CR2 GHSR ADAM22 MICAL2 TCN2 GET3 DUSP9 FAM234B ZNF763 HTRA1 JAK3 SLC66A3 JAZF1 SFXN4 NUP43 MON1B LENG9 EPM2A ARAP3 VPS41
CFAP299 BLVRB TRIP6 MYO1B ZNF132 GCSH TMEM158 TESK1 SNORD1C RNF138 MED6 UBXN2A PRMT2IP MAP1LC3B2 BMP6 TSPAN4 MRM2 TIGD6 SFN GPAT3 MT1X SLC12A8 RNF26 ABHD1 FBXL19-AS1
CDK4 LEFTY1 OXCT1 IGBP1 ZNF473CR ANAPC10 XRCC3 NBL1 CRIPT TIMCC SAMD3 ABCG4 NSMCE4A P2RX6P TMEM86A LIPG PALB2 BAIAP2 PCOTH BLVRA CH25H SLC25A1 TRAFD1 OXNAD1 FNDC11
DUSP23 TTK AMER1 MAN2A2 VGLL2 PC CTXN1 GPX1 MYO5A MKS1 FOXH1 PIN4 LRRC34 SNRPE CRAT DYNC1H1 MAML2 DTD2 GMDS RBM4 NR1H3 HCN2 SAMM50 SPRING1 CITED1
RAB39A NOC2L ARFGEF3 CCDC39 NEK3 H2BC10 MIR4708 MT1IP PARD3B ATXN7L2 ADPRH PAICS DENND2C NR4A1 HPN DLK2 TBC1D32 LOC285626 PAAF1 ARC SNORD46 PTGER3 CSTB MTA3 ARMH1
DNAJC27-AS1 RIPK4 CTTNBP2NL ATP11C INSM2 ST6GALNAC6 LINC00173 TRAPPC2L EFCAB7 MYCNOS MIR4774 THRA ALG8 RBM15B LHFPL6 BNIP5 VPS35L TACO1 RIT1 SNORA71D THAP10 PEX11A GRIN2D DGKH H4C13
WDR93 XAB2 POLR3D E2F7 CFAP276 EIF2B5 RPS6KC1 USP31 TOR3A KCNQ3 BIRC3 BRAP KLC2 PTCD2 BLOC1S5-TXNDC5 SIRT2 LOXL1 SNORD59B MCRIP1 MCRIP2 GDPD1 LOC100131347 LRRCC1 AK9 PNMT
UPK2 NEURL3 ECHDC3 ZNF440 PRRT3 BSN-DT EIF2AK2 TM2D2 WARS2 EFNB3 ZNF793 NAGPA GOSR1 TMCO4 PGCKA1 FAM50B LOC493754 B3GAT1 DIAPH2 DTX3L COPRS GON4L ITM2C MYADM MAT2A
TP53INP2 SEPTIN10 EXOSC9 CYP39A1 HCG4 GLUL ZEB2 CPED1 PBX1 FAM229B MBTPS2 COMMD4 ANXA2 PIGG RPL15 SRC TRIO SLC6A20 CDKN2B-AS1 BUB1B ESM1 ARSB EPB41 RPL27A ZNF626
ATP5MC1 ULBP1 ODAD1 POP7 CISD3 B3GALT2 RXYLT1 MEF2B CCDC88A RAD9A MIR4519 FAHD2A FXYD7 CXCR5 CHRNA6 FASN KRT19 SACK1F C22orf23 LINC00339 HTR7 TUBGCP3 RETREG1 METTL14 SLAMF8
TTC8 ZNF548 SNORD30 TEDC2 SUOX MICAL3 CACNA1H PROCR CLN5 C3orf80 SNORA13 CENPS PYDC1 SOX7 SNX7 ELK4 BAP1 DAPK3 LTK WRAP73 MOB4 C16orf86 LEO1 AIMP2 ZNF77
GSC NCMAP CYP4F12 CACNB4 NFATC4 RAD54B GAS7 DIAPH3 BAIAP3 UMODL1 CFAP70 FGF9 FAM156A ANKRD18DP SPATA24 FIG4 SLC7A11 RRN3 NT5C3B RASL10B PRRT4 HOMER1 PHF7 SUPT4H1 LINC01599
RAP1GAP DIS3L MTNAP1 FHIT DPM3 PARP8 IGSF9 DLL3 MVK CHLSN ABCD4 ZNF420 ACP2 HNRNPA1L2 ZNF726 WDR35 DYNLT4 NUDT17 SHMT1 CEP162 HLA-H VGF ADAR PTCD1 LMTK3
AP1AR RERG SRP54 NUDT1 PRDX5 WNT6 SLC4A1AP UEVLD WNT3 TMEM79 OTOP2 CDC25B PIP5KL1 DNAJC27 KDSR C5orf63 TUFT1 PTGR2 DYRK1B SEMA3F DHX57 LINC00467 MT1L GLS2 HSF5
CHCHD6 BUD31 LOC284023 NDUFAF2 PICALM TMEM219 LRIF1 MIR4646 RAB17 TMEM161A IL17RE POLQ GPRC5B SNORA7B DYNC2LI1 D2HGDH KREMEN1 CENPM PPFIBP1 MAVS COQ5 PPP1R36 IFT20 SNORD49A PLAGL1
CCR4 ALDH9A1 MLC1 TNFSF9 ACSM3 COLGALT2 MGC16275 CATSPERZ PTGDR DENND3 TELO2 GNRHR2 SEMA5B LRRC49 CNTROB DOK4 TMEM18 HMGA2 THAP6 OAS1 TMEM160 TMEM196 SHQ1 PTGR1 YTHDF2
EXO1 ENKD1 ME3 ACTR10 SESTD1 GBA1LP PET100 BCKDHB FERMT2 EDARADD SPRY3 CDC50B NBPF1 RBMS2 RUNDC3A PCCB KCNQ1 CABLES2 ACTA2 CCDC13 RASIP1 DHX35 OPA3 KDM2B MRPL12
ARHGAP22 ARHGEF37 ZNF680 MAPK11 GORASP2 BRAT1 POM121L2 RAB30 ZNF398 STX1B ZNF880 MTIF2 MAFF COPS8 TIGD2 ERBB2 RPPH1 HECTD2 CFAP65 DEPDC1B OR1F2P DRC9 ZBED8 MMAB ZNF346
C19orf73 C8G TMEM192 PRXL2A TNFSF15 GTF2E1 KLHL26 RANGRF EMX1 NCLN HOXD1 PFKM MIR4633 LOC100128398 RPP25 C8orf82 DEF8 BNIP3 GATM NDRG3 CLHC1 NEFM MCM3AP-AS1 SNX22 ADIPOR2
KMT5A MDM2 SNORA70 EEF1AKMT3 MARCHF4 CENPB CFLAR-AS1 LITAF ZNF70 EPB41L5 METTL2A ARMC3 MIS18A NUDT8 NRGN OGN LURAP1 EXOC1 NUF2 CFAP251 C1QL1 RPS25 ERMN PLAAT4 SDK1
COPS9 C7orf25 B3GALNT2 C17orf75 SLC8A2 SCAND2P ZNF79 EIF4A3 RPS2P32 NGDN MRPL16 CELSR3 PPP1R13L GCA MANSC1 ZNF155 LGR6 LINC00574 GAB2 POLDIP2 MYG1 ZNF274 COL12A1 SIX5 CYP2U1
ATP12A C1orf220 C19orf44 CTNNA1 YRDC ZSCAN31 RAB4B-EGLN2 ESPL1 FCHO2 PIGS TUFM H2BC8 CEP76 KDM5B PRKAR1B NR1H2 ACAD10 TIMP1 LINC02381 SNORD49B ZNF230 GLOD4 ZNF850 NDFIP1 ADISSP
DUOXA2 SNORA21 LOC100272217 CSTPP1 IFT57 MAST2 DPP3 MIR128-1 CCDC124 APEX2 PSMC3IP TMEM138 CDS1 SNX17 IARS1 MIR92A1 PRICKLE1 MRPS16 NUMA1 LOX GGT7 DDX50 MCMDC2 GATA4 ETV5
ZNF365 DGAT2 CARMIL2 ID1 GGN POFUT3 TBX3 RAI14 LRP2 SOWAHC DUSP3 NIM1K NRIP3 FBXO30 LOC554206 DNAAF8 SNORA64 SLC25A16 KLC4 NHLRC4 EPM2AIP1 ZNHIT2 ANKRD31 BRD8 GPR27
USO1 PGBD1 SMCO4 CALY PUS3 PIANP FAAP24 TMEFF2 SEPTIN8 RADIL ERMARD DMWD ATG14 TENT5B MYCBPAP ERMAP TAMALIN STOML1 NKX6-1 ZNF670 ZNF579 PGD CDC6 FNBP1L SH3PXD2A
GLI1 KLF15 TCTN2 BSN CEP41 NEMP1 EEIG2 IDNK SLC7A8 EREG CSRP2 CFAP53 MRPL50 SH2B1 VWA5A ZP3 SDC3 IPMK MREG WIPI1 POP4 MT1JP PTPA ANKS6 FHL1
RAD52 ITPKC DDX54 SLC25A51 MMS22L ZNF18 BASP1-AS1 SEPTIN9 MIR718 CXCR1 WSCD1 C18orf54 DNAJC22 MRPL28 ZFP69 AMACR ENAH STAC2 PRKD3 TULP3 ARHGEF1 TRIM9 CRPPA KMO EPS8
NIPAL1 NAA80 AUNIP NFIL3 SPAG5-AS1 PFKL DNAJC4 ANKRD18B LLGL2 HFM1 TTI2 GADD45G AGBL2 KIF23 EPGN KRABD3 HAS3 MRPL11 BET1L TMEM97 ULK3 ART5 TTC28-AS1 DLST SNAI1
KIF16B BRCC3 FAM47E-STBD1 IFT22 MCEMP1 BBS1 NADK FRMD8 GAREM1 ZNF23 ALDH3A2 ETV4 GPRC5C ZWINT SPATA4 LGALS8 EIF5A2 CCR1 TRIM45 EBF3 CENPH SLC2A6 FLII C12orf43 LOC151174
SYVN1 ZNF829 PADI2 SPSB3 KCTD21 STPG2 CENPS-CORT NODAL TMEM229B CLN3 RPL24 RAB4B CHAC2 GEMIN7 TTC22 NBPF15 ARL10 CLDN12 POLR3H STX4 SAAL1 PERP NCAPG2 LINC01621 TRADD
ZNF391 HYAL3 SCARNA16 OXTR CTTN EZH2 RIPK3 SLC17A5 TMEM45A DCTPP1 TIMM8A FGD2 TMEM39B TMEM144 HSD17B10 SMG8 TRIM17 CCDC88B PHKG2 EIF4E1B CPLANE1 TMEM214 ZNF529 UBL5 NKIRAS1
EML2 RNFT2 TCF24 GHRLOS MIR1915HG TCF7L2 GBP1P1 FANCE PDXDC1 COXFA4L2 PWP2 SLC22A5 SNRNP48 LOC100505715 PCNA-AS1 PDE8A COPG1 DPYSL2 WDCP SNORD80 PITX3 MIR4322 LBR KRTAP4-12 TANC1
RGS19 ZBED3 FDXACB1 MT2A DNAAF5 MCM2 NRDE2 MIR3131 LOC100129518 S1PR3 PNKD COL19A1 SH2B2 METTL1 SLC2A4 GARIN1A RFC4 MTX1 USP49 APOBEC2 ALDH6A1 CKAP2L JAM3 E2F8 DNAI2
FBF1 SLC12A9 TMEM67 TIGD1 GATB CCDC175 TEAD2 HERC6 TSGA10 C2CD2 MIR3148 TM6SF1 FCGRT SMARCD1 TIMELESS RGS5 GGCT KCNK13 RBPMS SLC35F2 SNORD83A TRIM68 LOC643770 TTC12 ZNF668
KCNIP2 SAXO6 ZFP30 TMEM63C TMEM53 DNAI7 RUSC1 NEK4 MTERF2 POLR2L UBE2A CRIP3 CLPTM1 B9D2 PHC1 ZBTB17 HBQ1 GPS1 IL27RA ARG2 QTGAL ARFGAP3 GALC TMEM176A RRN3P1
TIPIN ZNF500 FAM53C ZC2HC1A EMP1 CNOT3 FHIP1A SCAMP1 KCNN1 TRPV3 NINJ1 GZMB CDC14B PEX7 INPP5B TONSL VIRMA LAMC1 ENDOV GRM8 LOC100130093 ACYP1 PYCR2 TPRG1 PTGER2
SPEF2 RNF43 LIN9 TGFB2 GJA3 SNORD56B PMPCA PCDHGB3 WDR55 DHX29 ATXN7L3 LRRC56 PANK1 MTOR PPP1R3E CENPU CLUL1 CAMK2N2 BCKDHA CLC LRRC3 LIX1L MAP2K5 LOC100270804 TMEM91
DCUN1D3 DCUN1D2 A2M CCDC149 SLC2A12 OSBPL7 ARMH4 CLSTN3 FADS3 CACFD1 HYAL2 AFMID AK8 MRPS30 ERRFI1 EEF2 PAK4 FAAP100 CDKL3 IL15RA BPHL ZNF425 DUSP6 P2RX6

Gene set: H3K4me1_CD4 Naive Primary Cells
